Organism: Mus musculus
Source: Gene Ontology annotations
Aspect: biological process
Evidence codes: IEA electronic annotation; ISO sequence orthology; ISS sequence or structural similarity

Genes annotated directly (2):
- Slc18a3 (solute carrier family 18 (vesicular monoamine), member 3): involved in, ISS; ISO
- Slc22a4 (solute carrier family 22 (organic cation transporter), member 4): involved in, ISO; IEA

GO term: acetylcholine uptake
The directed movement of acetylcholine into a cell, typically presynaptic neurons or glial cells. Acetylcholine is a major neurotransmitter and neuromodulator both in the central and peripheral nervous systems. It also acts as a paracrine signal in various non-neural tissues.
Identifier: GO:0051630
Synonyms: acetylcholine import
Parent terms: is a acetylcholine transport
